# Regulation of Amyloid Precursor Protein Catabolic Process (GO:1902991)

Organism: Homo sapiens
Source: Enrichr library GO Biological Process 2026
Set type: genes annotated to a Gene Ontology biological process
Resource: http://www.geneontology.org/

Genes (20):
ROCK1, AGER, APP, EFNA3, LYN, CHRNA7, ABCA7, FKBP1A, EFNA1, PRNP, EPHA4, DYRK1A, FLOT2, APOE, RANBP9, TMED10, SORL1, ROCK2, ABCA2, PICALM
